# extrinsic component of plasma membrane (GO:0019897)

Organism: Mus musculus
Source: miEAA, GO Annotations indirect mature

microRNAs (22):
- mmu-let-7b-5p
- mmu-miR-1195
- mmu-miR-124-3p
- mmu-miR-142a-3p
- mmu-miR-150-5p
- mmu-miR-203-3p
- mmu-miR-297a-5p
- mmu-miR-3089-5p
- mmu-miR-31-5p
- mmu-miR-3112-5p
- mmu-miR-324-3p
- mmu-miR-340-5p
- mmu-miR-344d-3p
- mmu-miR-344e-3p
- mmu-miR-361-5p
- mmu-miR-374b-5p
- mmu-miR-375-3p
- mmu-miR-409-3p
- mmu-miR-410-3p
- mmu-miR-489-3p
- mmu-miR-758-3p
- mmu-miR-804
